Organism: Mus musculus
Source: Alliance of Genome Resources disease annotations
Evidence codes: IEA electronic annotation; TAS traceable author statement

Associated genes (1):
- Itpr2 (inositol 1,4,5-triphosphate receptor 2): implicated, TAS (Itpr2<tm1Kmik>) PMID:25329695 | implicated via orthology, IEA based on ITPR2 (Hsa)

Disease: isolated anhidrosis with normal sweat glands
An anhidrosis that has material basis in homozygous mutation in the ITPR2 gene on chromosome 12p11.
Identifier: DOID:0060603
Synonyms: ANHD; Dann-Epstein-Sohar syndrome; ITPR2-RELATED CONDITION
Parent terms: is a anhidrosis
